# stk24

Organism: Homo sapiens
Source: Harmonizome dataset GeneRIF Biological Term Annotations
Set type: biological term
Association: gene-biological term associations from literature-supported statements describing functions of genes
Measurement: association by literature curation

serine/threonine kinase 24. This gene encodes a serine/threonine protein kinase that functions upstream of mitogen-activated protein kinase (MAPK) signaling. The encoded protein is cleaved into two chains by caspases; the N-terminal fragment (MST3/N) translocates to the nucleus and promotes programmed cells death. There is a pseudogene for this gene on chromosome X. Alternative splicing results in multiple transcript variants. [provided by RefSeq, Nov 2013] (NCBI Entrez Gene Database, 8428)

Genes (4):
CCM2, LRRK2, NTRK1, STK25
